PCDH19
Homo sapiens, miEAA, miRTarBase mature

microRNAs (11):
hsa-miR-208b-5p, hsa-miR-335-3p, hsa-miR-208a-5p, hsa-miR-3140-3p, hsa-miR-525-5p, hsa-miR-520a-5p, hsa-miR-548m, hsa-miR-129-5p, hsa-miR-198, hsa-miR-624-3p, hsa-miR-6885-3p
